X-linked spermatogenic failure 7
Mus musculus, Alliance of Genome Resources disease annotations

A spermatogenic failure characterized by sperm with insufficient individualization, excessive residual cytoplasm, acrosome defects, and abnormalities of the head and flagella, resulting in significantly reduced sperm concentration and progressive motility, that has material basis in hemizygous mutation in the CT55 gene on chromosome Xq26.3.

Identifier: DOID:0070598
Synonyms: SPGFX7
Parent terms: is a X-linked recessive disease; is a spermatogenic failure
Evidence codes: IEA electronic annotation

Associated genes (1):
- Ct55 (cancer/testis antigen 55): implicated via orthology, IEA based on CT55 (Hsa)
